Set: Pemphigus
Species: Homo sapiens
Database: Harmonizome dataset DISEASES Experimental Gene-Disease Association Evidence Scores 2025
Set type: disease
Association: gene-disease associations by integrating evidence from experimental studies
Measurement: genetic association by data aggregation from genome-wide association and other genetic association studies

Genes (14):
HLA-DQA1 HLA-DQA2 HLA-DQB2 HLA-DRB1 HLA-DRB5 HLA-DOB ADGRD1 RAN STX2 MOG HLA-G HLA-F ZFP57 UBASH3B
